TBX20 (T-box transcription factor 20)
Homo sapiens, ChEA3, Enrichr query co-occurrence library

Content: the 300 genes that most often appear with the factor in gene lists submitted for enrichment analysis

Co-occurring genes (296):
GATA4 TBX3 GATA6 HAND2 SERPINB8 TBX18 HAND1 PITX2 TINAGL1 TBX5 GATA3 PCDH7 MEIS2 WNT5A ATF3 MSX2 PTP4A3 SFRP1 ANKRD1 TWIST1 LEF1 NR2F2 FOS AURKB KIF26B
EGR1 OSER1 IGFBP5 CXCL10 TBX2 BHLHE40 EBF2 ZIC1 PDGFRA MAFB CCN2 HEY2 RYR2 RUNX1T1 JUN MEIS1 CCN1 IRX3 SLC6A2 TBX15 CDH2 DDR2 TGFB2 MRTFA FOXF1
CYP1B1 FBN2 SMIM29 WT1 MSX1 TFAP2A PROX1 ADAM12 FOXF2 SOX9 FOXC1 FOXA2 KLF4 ETS1 ISL1 NCAM1 EBF1 DSP DLEC1 TIMP3 SOX2 EPHA7 EOMES CXCL12 ANK1
SLIT1 IGFBP3 VCAM1 FLT1 TCF21 ESRRG COL5A1 COL4A1 PTPRD BMP4 LPAR1 GDF6 EBF3 ONECUT2 GJA1 MYOCD MEF2C SLC8A1 FN1 NR4A2 MECOM TBX4 SOX17 VCAN GATA2
TGFBI PAX9 EFNA2 FGFR2 CXXC1 EPAS1 MYCN FOXA1 PRDM1 SOX11 SERPINE1 THBS1 PRRX1 LOXL2 BMPER PCDHB16 ZEB2 PXDN COL4A2 SALL1 FOXC2 ROBO2 TFAP2C COL2A1 PITX1
CADPS2 CREB5 IGF2 BTG2 COL1A1 SIX1 NFIA IGF1 RARB NELL2 PAX6 GDNF HHAT COL3A1 LHX2 SFRP2 RBFOX1 POPDC1 CASZ1 LHX1 HAS2 RELN BMP7 TNC PPARG
RORA SALL3 AHNAK COL12A1 RUNX1 GATD3 FLRT2 ACTA2 SLIT2 TGFBR3 DUSP29 PAX5 CADM1 PXMP2 SORBS2 PCDH17 TENM4 DPYSL2 FOXG1 EFNA5 HOOK1 NTN1 ID4 LTBP1 EN1
ETV1 BMP2 BDNF SHOX2 HIC1 CELSR1 ALX4 COL1A2 ZBTB16 TTN LHFPL3 DUSP4 LRIG1 EYA1 SDK1 VIM CDH13 HMGA2 ZIC2 NDRG1 ADAMTS9 FZD9 SGK1 NTRK2 GBX2
PTGS2 CACNA1A SMAD6 NR5A1 TEAD1 NCOA3 PDZRN3 RSPO3 ACTN2 ADM INHBA HOOK2 FOXQ1 FBN1 CDH11 NRG1 LAMA2 LUM BCL11A EGLN3 COL6A3 MME TPM1 RBM24 IRX1
EDNRB TCF7L2 CDKN1A PLXNA4 HMCN1 MEST SEMA5A PRNP PDE3A IRX5 ALX1 OTX2 TFAP2B IRX4 HOXC4 SIM2 NEBL LPAR3 NAV2 SOX4 KLF5 LHX9 POSTN EFNB2 FLI1
BARX1 NPRL3 POLR2D PAX2 CDH19 ID3 NRP1 EGFR HS3ST3B1 KLF6 ZFPM2 DES ACTC1 FOXP2 CCN4 SMAD7 HEY1 CACNA1C PCDHGA5 LPL HOXC8 ADAMTS5 KDR THBD CYP26B1
SOX5 SOX6 CEBPA RHOB NRN1 IRX2 SMOC2 UNC5C SVEP1 EN2 IGFBP7 BCL11B NR2F1 COLEC12 GLI2 MOCOS HOXA1 HOXB7 FGF10 LOX PLPPR3
